Compound: ALVIMOPAN
Species: Homo sapiens
Database: Probes & Drugs

Targets (6):
- CACNA1C (calcium voltage-gated channel subunit alpha1 C): cellular pActivity 5.3
- KCNE1 (potassium voltage-gated channel subfamily E regulatory subunit 1): cellular pActivity 4.3
- KCNQ1 (potassium voltage-gated channel subfamily Q member 1): cellular pActivity 4.3
- OPRD1 (opioid receptor delta 1): antagonist; biochemical pActivity 7.92; cellular pActivity 8.3
- OPRK1 (opioid receptor kappa 1): antagonist; biochemical pActivity 7.0; cellular pActivity 8.3
- OPRM1 (opioid receptor mu 1): antagonist; biochemical pActivity 9.33; cellular pActivity 8.52; drug target
